Organism: Mus musculus
Source: miEAA, GO Annotations indirect mature

microRNAs (4):
mmu-miR-466l-5p, mmu-miR-466k, mmu-miR-466d-5p, mmu-miR-466i-5p

microRNA set: cellular response to fluoride (GO:1902618)
